GO term: chromatin loop anchoring activity
Species: Canis lupus familiaris
Database: Gene Ontology annotations
Description: Bridging together two DNA loop anchors together, maintaining a chromatin loop.
Identifier: GO:0140587
Synonyms: chromosomal loop binding; DNA loop binding
Parent terms: is a chromatin DNA binding; is a DNA-DNA tethering activity
Child terms with annotated genes: promoter-enhancer loop anchoring activity (2)
Aspect: molecular function
Evidence codes: IEA electronic annotation

Genes annotated directly (1):
- CTCF (CCCTC-binding factor): enables, IEA

Further genes annotated to more specific terms (2):
MSL2, RUVBL2
